Organism: Candida tropicalis MYA-3404
Source: Gene Ontology annotations
Aspect: molecular function
Evidence codes: IEA electronic annotation

Genes annotated directly (1):
- SAH1: enables, IEA

GO term: adenosylhomocysteinase activity
Catalysis of the reaction: S-adenosyl-L-homocysteine + H2O = adenosine + L-homocysteine.
Identifier: GO:0004013
Parent terms: is a hydrolase activity, acting on carbon-sulfur bonds
